# leucine zipper domain binding

Organism: Gallus gallus
Source: Gene Ontology annotations
Aspect: molecular function
Evidence codes: IEA electronic annotation

Binding to a leucine zipper domain, a protein secondary structure exhibiting a periodic repetition of leucine residues at every seventh position over a distance covering eight helical turns.

Genes annotated directly: enables, IEA (4):
AATF, PAWR, ATF2, ATF4

Identifier: GO:0043522
Synonyms: leucine zipper binding
Parent terms: is a LRR domain binding
